Organism: Homo sapiens
Source: Enrichr library BioPlanet 2019
Set type: genes taking part in a curated pathway
Resource: https://tripod.nih.gov/bioplanet/

Genes (9):
- CALM1 (calmodulin 1)
- CALM2 (calmodulin 2)
- CALM3 (calmodulin 3)
- CAMK1 (calcium/calmodulin dependent protein kinase I)
- CAMK1G (calcium/calmodulin dependent protein kinase IG)
- CAMK4 (calcium/calmodulin dependent protein kinase IV)
- CAMKK1 (calcium/calmodulin dependent protein kinase kinase 1)
- CAMKK2 (calcium/calmodulin dependent protein kinase kinase 2)
- CREB1 (cAMP responsive element binding protein 1)

Gene list: Calcium/calmodulin-dependent protein kinase activation
